Organism: Sus scrofa
Source: Gene Ontology annotations
Aspect: biological process
Evidence codes: IBA biological aspect of ancestor; IEA electronic annotation

Genes annotated directly (2):
- URAD (ureidoimidazoline (2-oxo-4-hydroxy-4-carboxy-5-) decarboxylase): involved in, IEA
- XDH: involved in, IBA; IEA

GO term: xanthine catabolic process
The chemical reactions and pathways resulting in the breakdown of xanthine, 2,6-dihydroxypurine, a purine formed in the metabolic breakdown of guanine but not present in nucleic acids.
Identifier: GO:0009115
Synonyms: xanthine breakdown; xanthine catabolism; xanthine degradation
Parent terms: is a purine nucleobase catabolic process; is a xanthine metabolic process
